Organism: Macaca mulatta
Source: Gene Ontology annotations
Aspect: biological process
Evidence codes: IEA electronic annotation; ISS sequence or structural similarity

Genes annotated directly (2):
- GAS6 (growth arrest specific 6): involved in, IEA; ISS
- OAS1 (2'-5'-oligoadenylate synthetase 1): involved in, ISS

Genes annotated directly: involved in, IEA (6):
AXL GATA3 IFNAR1 PDE12 PYHIN1 RO60

GO term: cellular response to interferon-alpha
Any process that results in a change in state or activity of a cell (in terms of movement, secretion, enzyme production, gene expression, etc.) as a result of an interferon-alpha stimulus. Interferon-alpha is a type I interferon.
Identifier: GO:0035457
Synonyms: cellular response to leukocyte interferon; cellular response to lymphoblast interferon; cellular response to lymphoblastoid interferon
Parent terms: is a response to interferon-alpha; is a cellular response to cytokine stimulus
